# Regulation of NPAS4 mRNA translation

Organism: Homo sapiens
Source: Harmonizome dataset Reactome Pathways 2024
Set type: pathway
Association: protein-pathway associations from curated pathways
Measurement: association by literature curation

Genes (9):
- AGO1 (argonaute RISC component 1)
- AGO2 (argonaute RISC catalytic component 2)
- AGO3 (argonaute RISC catalytic component 3)
- AGO4 (argonaute RISC component 4)
- MOV10 (Mov10 RNA helicase)
- NPAS4 (neuronal PAS domain protein 4)
- TNRC6A (trinucleotide repeat containing adaptor 6A)
- TNRC6B (trinucleotide repeat containing adaptor 6B)
- TNRC6C (trinucleotide repeat containing adaptor 6C)

Link: https://reactome.org/PathwayBrowser/#/R-HSA-9768778
